# Tonofilament clumping

Organism: Homo sapiens
Source: Human Phenotype Ontology gene annotations

Formation of lumps of tonofilaments, which are bundles of keratin filaments. In some but not all epithelia, keratin filaments are conspicuously bundled as tonofilaments. Inside the cell they braid the nucleus, span through the cytoplasm and are attached to the cytoplasmic plaques of the typical epithelial cell-cell junctions, the desmosomes.

Genes with this phenotype in their diseases (2):
- KRT5 (keratin 5): Generalized Severe Epidermolysis Bullosa Simplex 2A (OMIM:619555, 2/2); epidermolysis bullosa simplex 1A, generalized severe (OMIM:131760, 5/6)
- KRT14 (keratin 14): epidermolysis bullosa simplex 1A, generalized severe (OMIM:131760, 5/6)

Identifier: HP:0034067
Synonyms: Clumping of the keratin tonofilaments
Parent terms: is a Abnormal skin morphology
